# GO0051612 negative regulation of serotonin uptake

Organism: Mus musculus
Source: miEAA, miRWalk GO mature

microRNAs (7):
- mmu-miR-17-5p
- mmu-miR-181a-5p
- mmu-miR-190a-5p
- mmu-miR-30e-5p
- mmu-miR-324-3p
- mmu-miR-362-5p
- mmu-miR-9-5p
